mt1
Homo sapiens, Harmonizome dataset GeneRIF Biological Term Annotations

Set type: biological term
Association: gene-biological term associations from literature-supported statements describing functions of genes
Measurement: association by literature curation

Genes (18):
- MTNR1B (melatonin receptor 1B)
- BMAL1 (basic helix-loop-helix ARNT like 1)
- GNAI1 (G protein subunit alpha i1)
- MT1F (metallothionein 1F)
- TP53 (tumor protein p53)
- MTNR1A (melatonin receptor 1A)
- RGS4 (regulator of G protein signaling 4)
- NQO2 (N-ribosyldihydronicotinamide:quinone dehydrogenase 2)
- ALG1 (ALG1 chitobiosyldiphosphodolichol beta-mannosyltransferase)
- NFE2L2 (NFE2 like bZIP transcription factor 2)
- MYOC (myocilin)
- MPDZ (multiple PDZ domain crumbs cell polarity complex component)
- MT2A (metallothionein 2A)
- NRF1 (nuclear respiratory factor 1)
- CCND1 (cyclin D1)
- GPR50 (G protein-coupled receptor 50)
- MMP14 (matrix metallopeptidase 14)
- RORA (RAR related orphan receptor A)
